Organism: Mus musculus
Source: miEAA, GO Annotations indirect mature

microRNAs (22):
mmu-miR-124-3p, mmu-miR-1306-5p, mmu-miR-17-5p, mmu-miR-181a-5p, mmu-miR-1952, mmu-miR-1958, mmu-miR-203-3p, mmu-miR-26a-5p, mmu-miR-30e-5p, mmu-miR-329-3p, mmu-miR-362-3p, mmu-miR-448-5p, mmu-miR-452-5p, mmu-miR-466f-3p, mmu-miR-466i-3p, mmu-miR-677-5p, mmu-miR-697, mmu-miR-712-5p, mmu-miR-743a-3p, mmu-miR-743b-3p, mmu-miR-743b-5p, mmu-miR-875-5p

microRNA set: microtubule severing ATPase activity (GO:0008568)
